TG(22:1(13Z)/20:5(5Z,8Z,11Z,14Z,17Z)/20:5(5Z,8Z,11Z,14Z,17Z))
Homo sapiens, Harmonizome dataset HMDB Metabolites of Enzymes

Link: http://www.hmdb.ca/metabolites/HMDB51863
Set type: metabolite
Association: protein-metabolite associations by manual literature curation
Measurement: association by literature curation

Genes (34):
- CES1 (carboxylesterase 1)
- LPL (lipoprotein lipase)
- APOE (apolipoprotein E)
- CETP (cholesteryl ester transfer protein)
- APOB (apolipoprotein B)
- PNLIP (pancreatic lipase)
- MOGAT2 (monoacylglycerol O-acyltransferase 2)
- LIPE (lipase E, hormone sensitive type)
- LIPC (lipase C, hepatic type)
- P4HB (prolyl 4-hydroxylase subunit beta)
- APOC3 (apolipoprotein C3)
- PNPLA4 (patatin like domain 4, phospholipase and triacylglycerol lipase)
- LIPG (lipase G, endothelial type)
- PNPLA3 (patatin like domain 3, 1-acylglycerol-3-phosphate O-acyltransferase)
- LIPA (lipase A, lysosomal acid type)
- LIPF (lipase F, gastric type)
- APOA1 (apolipoprotein A1)
- MOGAT3 (monoacylglycerol O-acyltransferase 3)
- APOA4 (apolipoprotein A4)
- CPT1A (carnitine palmitoyltransferase 1A)
- CD36 (CD36 molecule (CD36 blood group))
- APOA5 (apolipoprotein A5)
- MOGAT1 (monoacylglycerol O-acyltransferase 1)
- PLB1 (phospholipase B1)
- SLC27A1 (solute carrier family 27 member 1)
- MGLL (monoglyceride lipase)
- PNLIPRP1 (pancreatic lipase related protein 1)
- DGAT2 (diacylglycerol O-acyltransferase 2)
- CPT2 (carnitine palmitoyltransferase 2)
- DGAT1 (diacylglycerol O-acyltransferase 1)
- CPT1B (carnitine palmitoyltransferase 1B)
- PNLIPRP2 (pancreatic lipase related protein 2 (gene/pseudogene))
- CEL (carboxyl ester lipase)
- MTTP (microsomal triglyceride transfer protein)
